Organism: Homo sapiens
Source: Orphanet rare diseases and associated genes

Associated genes (1):
- EPHB4 (EPH receptor B4): disease-causing germline mutation(s), PMID:34231312

Disease: Meige disease
Meige disease is a frequent form of late-onset, primary lymphedema characterized by lower limb lymphedema typically developing during puberty.
Identifier: ORPHA:90186
Parent terms: is a Late-onset primary lymphedema without systemic or visceral involvement
